# positive regulation of cell division (GO:0051781)

Organism: Drosophila melanogaster
Source: FlyEnrichr library GO Biological Process GeneRIF
Set type: genes linked to the term through PubMed papers that mention both

Genes (18):
- 249869
- aPKC (atypical protein kinase C)
- Arp1 (Actin-related protein 1)
- Cdk1 (Cyclin-dependent kinase 1)
- CoRest (CoRest)
- dpp (decapentaplegic)
- fu (fused)
- mib2 (mind bomb 2)
- mts (microtubule star)
- N (Notch)
- numb (numb)
- osk (oskar)
- p115 (p115)
- par-6 (par-6)
- Sirt1 (Sirtuin 1)
- spdo (sanpodo)
- svp (seven up)
- Tctp (Translationally controlled tumor protein)
